Organism: Caenorhabditis elegans
Source: WormEnrichr library GO Biological Process GeneRIF
Set type: genes linked to the term through PubMed papers that mention both

Genes (79):
acn-1, ain-1, ain-2, alg-1, ccm-3, cdc-25.2, cdc-42, cdk-8, ced-10, ced-3, crml-1, csr-1, daf-12, daf-16, dapk-1, dbl-1, dlc-1, dpl-1, dpy-26, dpy-27, dpy-28, dyn-1, eff-1, elli-1, elt-2,
elt-7, fkh-9, gck-1, glp-1, gsk-3, ham-3, hlh-1, hlh-2, hlh-3, hsp-12.2, hsp-90, lem-3, let-418, let-7, lin-12, lin-22, lin-28, lin-41, mab-3, mig-2, mir-35, mom-2, mrck-1, nos-1, nos-2,
oma-1, oma-2, pab-1, pab-2, par-3, par-4, pinn-1, pop-1, rab-11.1, rab-28, rab-5, rei-1, rict-1, rpb-2, sig-7, smcl-1, sox-2, swsn-2.2, sydn-1, sys-1, ubr-1, ubr-5, unc-129, unc-130, unc-73,
vgln-1, vit-2, vrk-1, xnd-1

Gene list: regulation of embryonic development (GO:0045995)
